# acyl-CoA dehydrogenase activity (GO:0003995)

Organism: Mus musculus
Source: miEAA, GO Annotations indirect mature

microRNAs (12):
- mmu-miR-5098
- mmu-miR-3063-3p
- mmu-miR-669n
- mmu-miR-19b-3p
- mmu-miR-136-5p
- mmu-miR-362-5p
- mmu-miR-340-5p
- mmu-miR-758-3p
- mmu-miR-1943-5p
- mmu-miR-19a-3p
- mmu-miR-216b-5p
- mmu-miR-1966-5p
